# spermatogenic failure 26

Organism: Homo sapiens
Source: Rat Genome Database disease ontology annotations
Evidence codes: IAGP association of genotype and phenotype

A spermatogenic failure due to acephalic spermatozoa that is characterized by acephalic spermatozoa due to breakage at the midpiece of the sperm that has material basis in homozygous or compound heterozygous mutation in the TSGA10 gene on chromosome 2q11.2.

Genes annotated directly (1):
- TSGA10 (testis specific 10): IAGP from ClinVar; IAGP from OMIM; IAGP from ClinVar PMID:25741868; 1 more

Identifier: DOID:0111924
Synonyms: SPGF26; TSGA10-RELATED CONDITION
Parent terms: is a autosomal recessive disease; is a male infertility due to acephalic spermatozoa
